Disease: autosomal dominant nonsyndromic deafness 50
Species: Rattus norvegicus
Database: Alliance of Genome Resources disease annotations
Description: An autosomal dominant nonsyndromic deafness that is characterized postlingual onset in the second decade of life with flat progressive hearing loss and has material basis in mutation in the MIRN96 gene on chromosome 7q32.
Identifier: DOID:0110576
Synonyms: autosomal dominant deafness 50; autosomal dominant nonsyndromic hearing loss 50; DFNA50; MIR96-related condition
Parent terms: is a autosomal dominant nonsyndromic deafness
Evidence codes: IEA electronic annotation

Associated genes (1):
- Mir96 (microRNA 96): implicated via orthology, IEA based on MIR96 (Hsa)
